Organism: Homo sapiens
Source: Gene Ontology annotations
Aspect: biological process
Evidence codes: IBA biological aspect of ancestor; IDA direct assay; IEA electronic annotation; IMP mutant phenotype; ISS sequence or structural similarity; TAS traceable author statement

Genes annotated directly (12):
- CMKLR1 (chemerin chemokine-like receptor 1): involved in, IDA PMID:14530373; IBA
- CALM2 (calmodulin 2): acts upstream of or within, ISS
- MAPT (microtubule associated protein tau): involved in, IDA (occurs in hippocampal neuron; part of extracellular regulation of signal transduction) PMID:18272392
- ITPR1 (inositol 1,4,5-trisphosphate receptor type 1): acts upstream of or within, IDA PMID:28598420
- RGN (regucalcin): involved in, ISS; IBA
- JPT2 (Jupiter microtubule associated homolog 2): involved in, IMP PMID:15094197
- BST1 (bone marrow stromal cell antigen 1): involved in, IMP PMID:15328157; TAS (occurs in myeloid cell) PMID:23576305
- MYH7B (myosin heavy chain 7B): involved in, IEA
- SELENOK (selenoprotein K): involved in, IBA; IEA
- TMBIM4 (transmembrane BAX inhibitor motif containing 4): involved in, IDA PMID:19553469
- RIT2 (Ras like without CAAX 2): involved in, ISS (part of positive regulation of neuron projection development); IEA
- GBP1 (guanylate binding protein 1): involved in, IMP (happens during negative regulation of T cell receptor signaling pathway) PMID:24337748

Further genes annotated to more specific terms (71):
- ATP2B4 (ATPase plasma membrane Ca2+ transporting 4)
- HTT (huntingtin)
- NMUR2 (neuromedin U receptor 2)
- PDGFRA (platelet derived growth factor receptor alpha)
- IAPP (islet amyloid polypeptide)
- LRRK2 (leucine rich repeat kinase 2)
- FHL2 (four and a half LIM domains 2)
- HAP1 (huntingtin associated protein 1)
- MYOZ2 (myozenin 2)
- RAMP3 (receptor activity modifying protein 3)
- SPPL3 (signal peptide peptidase like 3)
- PPP3R2 (protein phosphatase 3 regulatory subunit B, beta)
- PCP4 (Purkinje cell protein 4)
- SLC9A1 (solute carrier family 9 member A1)
- CIB1 (calcium and integrin binding 1)
- FKBP1B (FKBP prolyl isomerase 1B)
- TNF (tumor necrosis factor)
- IGF1 (insulin like growth factor 1)
- CHERP (calcium homeostasis endoplasmic reticulum protein)
- SLC24A4 (solute carrier family 24 member 4)
- C10orf71 (chromosome 10 open reading frame 71)
- PPP3CC (protein phosphatase 3 catalytic subunit gamma)
- ACTN3 (actinin alpha 3)
- GSK3B (glycogen synthase kinase 3 beta)
- CALCR (calcitonin receptor)
- MYOZ1 (myozenin 1)
- SLA2 (Src like adaptor 2)
- NEUROD2 (neuronal differentiation 2)
- CDH13 (cadherin 13)
- P2RX5 (purinergic receptor P2X 5)
- CLEC7A (C-type lectin domain containing 7A)
- CCL4 (C-C motif chemokine ligand 4)
- AKAP6 (A-kinase anchoring protein 6)
- EDN1 (endothelin 1)
- HOMER3 (homer scaffold protein 3)
- PLCG2 (phospholipase C gamma 2)
- LACRT (lacritin)
- P2RX3 (purinergic receptor P2X 3)
- PPP3CA (protein phosphatase 3 catalytic subunit alpha)
- DYRK2 (dual specificity tyrosine phosphorylation regulated kinase 2)
- EDN2 (endothelin 2)
- AKAP5 (A-kinase anchoring protein 5)
- PLEK (pleckstrin)
- PTBP1 (polypyrimidine tract binding protein 1)
- TREM2 (triggering receptor expressed on myeloid cells 2)
- PRNP (prion protein (Kanno blood group))
- NMUR1 (neuromedin U receptor 1)
- PPP3CB (protein phosphatase 3 catalytic subunit beta)
- TRAT1 (T cell receptor associated transmembrane adaptor 1)
- HINT1 (histidine triad nucleotide binding protein 1)
- CHP2 (calcineurin like EF-hand protein 2)
- SLC8A2 (solute carrier family 8 member A2)
- HOMER2 (homer scaffold protein 2)
- INPP5A (inositol polyphosphate-5-phosphatase A)
- PPP3R1 (protein phosphatase 3 regulatory subunit B, alpha)
- PTPRC (protein tyrosine phosphatase receptor type C)
- CD22 (CD22 molecule)
- APP (amyloid beta precursor protein)
- CAMTA1 (calmodulin binding transcription activator 1)
- PTPRJ (protein tyrosine phosphatase receptor type J)
- P2RX4 (purinergic receptor P2X 4)
- GRM5 (glutamate metabotropic receptor 5)
- PDGFRB (platelet derived growth factor receptor beta)
- CCL3 (C-C motif chemokine ligand 3)
- RCAN1 (regulator of calcineurin 1)
- P2RX2 (purinergic receptor P2X 2)
- PRKACA (protein kinase cAMP-activated catalytic subunit alpha)
- GPR62 (G protein-coupled receptor 62)
- LMCD1 (LIM and cysteine rich domains 1)
- EFHB (EF-hand domain family member B)
- CHP1 (calcineurin like EF-hand protein 1)

GO term: regulation of calcium-mediated signaling
Any process that modulates the frequency, rate or extent of calcium-mediated signaling, the process in which a cell uses calcium ions to convert an extracellular signal into a response.
Identifier: GO:0050848
Synonyms: regulation of calcium-mediated signalling
Parent terms: is a regulation of intracellular signal transduction
Regulates: regulates calcium-mediated signaling
Child terms with annotated genes: negative regulation of calcium-mediated signaling (19); positive regulation of calcium-mediated signaling (51); regulation of calcineurin-mediated signaling (35); regulation of CAMKK-AMPK signaling cascade (5)
